ZC3H4 (zinc finger CCCH-type containing 4)
Homo sapiens, TransmiR v3, ChIP-seq

Level 1: binding at a predicted promoter (41):
- hsa-mir-4444-1
- hsa-mir-4441
- hsa-mir-4738
- hsa-mir-5188
- hsa-mir-92a-1
- hsa-mir-1296
- hsa-mir-4639
- hsa-mir-7-3
- hsa-mir-5087
- hsa-mir-10396a
- hsa-mir-3648-2
- hsa-mir-10394
- hsa-mir-8089
- hsa-mir-3198-2
- hsa-mir-19b-1
- hsa-mir-4726
- hsa-mir-4440
- hsa-mir-18a
- hsa-mir-1915
- hsa-mir-3143
- hsa-mir-12136
- hsa-mir-17
- hsa-mir-4754
- hsa-mir-2467
- hsa-mir-616
- hsa-mir-3188
- hsa-mir-612
- hsa-mir-107
- hsa-mir-3193
- hsa-mir-4734
- hsa-mir-3157
- hsa-mir-3190
- hsa-mir-4666a
- hsa-mir-26a-1
- hsa-mir-20a
- hsa-mir-4793
- hsa-mir-5693
- hsa-mir-1282
- hsa-mir-19a
- hsa-mir-1302-3
- hsa-mir-629

Level 2: binding at a promoter supported by high-throughput data (12):
hsa-mir-1539, hsa-mir-3064, hsa-mir-30c-1, hsa-mir-30e, hsa-mir-324, hsa-mir-4485, hsa-mir-4512, hsa-mir-5047, hsa-mir-591, hsa-mir-636, hsa-mir-7-1, hsa-mir-933
